Organism: Mus musculus
Source: miEAA, NPInter mature

microRNAs (5):
mmu-miR-490-3p mmu-miR-503-3p mmu-miR-465c-3p mmu-miR-465a-3p mmu-miR-465b-3p

microRNA set: Cnnm3
